hormone metabolic process
Bos taurus, Gene Ontology annotations

The chemical reactions and pathways involving any hormone, naturally occurring substances secreted by specialized cells that affects the metabolism or behavior of other cells possessing functional receptors for the hormone.

Identifier: GO:0042445
Synonyms: hormone metabolism
Parent terms: is a metabolic process; is a regulation of hormone levels
Child terms with annotated genes: C21-steroid hormone metabolic process (15); androgen metabolic process (11); estrogen metabolic process (14); mineralocorticoid metabolic process (4); peptide hormone processing (24); melatonin metabolic process (2); thyroid hormone metabolic process (14); hormone biosynthetic process (23); hormone catabolic process (9); retinol metabolic process (34); retinoic acid metabolic process (13)
Aspect: biological process
Evidence codes: IEA electronic annotation; ISS sequence or structural similarity

Genes annotated directly (2):
- ACE (angiotensin I converting enzyme): involved in, ISS; IEA
- GHR (growth hormone receptor): involved in, IEA

Further genes annotated to more specific terms (115):
ANPEP, DIO1, RBP1, RDH13, ACE3, CYP19A1, MED1, IYD, SPP1, SULT1B1, FURIN, HSD17B3, DUOX1, SCG5, SLC26A7, HSD17B7, DGAT2, CORIN, HSD3B1, PRCP, DHRS3, CYP17A1, HSD17B1, LOC787628, RDH10,
CTSV, CYP1B1, DGAT1, RDH14, CTSK, ALDH8A1, AKR1B1, CPA4, SLC30A8, HSD17B6, PCSK2, DIO3, AKR1D1, DHRS11, RDH5, RDH8, ECE2, RDH11, HSD17B10, SRD5A1, 20ALPHA-HSD, SLC5A5, CEL, FDX1, DHRS9,
RPE65, DUOX2, STAT5B, P4HB, HSD17B12, PCSK1, CYP26C1, SDR9C7, AWAT2, EDNRB, PCSK6, LOC506594, CRYM, LOC132342107, STAR, ADH7, SRD5A2, DHRS7, CYP11B1, PCSK4, ALDH1A2, PNPLA4, CYP26B1, HSD17B8, DIO2,
SULT1A1, PCSK1N, TG, RETSAT, LRAT, CYP11A1, AANAT, ASMT, A0A3Q1NIN1, DHRS4, CYP26A1, HSD17B4, CPQ, CHST8, ADAM10, IDE, PNPLA2, PREP, ALDH1A3, SDR16C5, F1MU47, REN, ENPEP, RDH12, AKR1C4,
A0AAA9SJ06, CYP46A1, ALDH1A1, ACE2, LIPE, ADH1C, CYP2W1, YIPF5, RDH16, CYP1A2, PNLIP, CYP1A1, SULT1E1, MME, ECE1
